Gene set: cricetulus
Species: Homo sapiens
Database: Harmonizome dataset Phosphosite Textmining Biological Term Annotations
Set type: biological term
Association: protein-biological term associations by occurrence of biological term in abstracts of publications describing phosphosite on protein
Measurement: association by text-mining

Genes (142):
RTN4, CHRM2, PAK2, CFTR, HSPB1, CTNNB1, KCNK3, SH3BP4, EGFR, JAM2, CUL5, TRPC4, KCNE3, PLA2G4A, PRKDC, OSBP, PPP1R9B, MAPK3, PTK2, CALM1, HTR1B, EIF2S1, IGFBP1, DRD4, MAPT,
LMTK2, KCNC3, HCRTR1, PSEN1, NR3C1, SRC, RELA, KIF13B, CASK, OPRM1, ERCC3, CREB1, LASP1, PDCL, PXN, KCNH2, TFRC, CSF3R, INSR, GSK3B, RPS6KB1, FOXO3, GP1BB, APBB1, ABI1,
STXBP4, AURKA, PINK1, SCN1B, MAP2K1, AKT2, CDH5, KCNB1, KCNN4, HCN4, GP1BA, AKT1, GSK3A, PPP1CA, STAT5A, LMTK1, PDZK1, GLP1R, PPP2R5B, PPARG, KCNJ11, MAP2K2, AKAP9, VIM, STAT1,
OPRD1, H2AX, LRP2, PIKFYVE, ITGA4, GRB7, LPXN, PLN, OPRK1, EDC3, EIF3H, ADRB2, KLC1, TRPV1, ADAM17, RPS6KA1, NOS3, CACNA1C, CAV1, KCNQ1, ALOX5, CBX3, PLIN1, APP, SSTR2,
KCNK2, SLC9A1, TPD52, MARK2, KCNQ2, MAPK7, SLC6A4, PTPN6, PPARA, DLG1, RARA, PAK1, RASGRF1, MAPK1, CYBA, STAT3, ATXN1, KCNQ4, ARRB1, H3C1, TLN1, AQP9, SSTR5, CASP8, GJA1,
GFPT1, TRHR, PPP1R3C, TAGLN, FANCG, IRS1, HRH1, CERT1, CAD, KCNE1, PPARGC1A, GRM1, JAK2, ELK1, ITGA3, STXBP3, MYOCD
